Gene set: UTSCC76A
Species: Homo sapiens
Database: Enrichr library Tissue Protein Expression from ProteomicsDB
Set type: proteins with high abundance in a cell line or tissue by mass spectrometry
Resource: https://www.proteomicsdb.org/

Genes (300):
SYCE1L, ANTKMT, TARBP1, MDS2, GRK3, SRRM3, PLPP6, C1QTNF8, PKIB, ARL13A, CLDN1, ANXA2P2, ANAPC7, SACK1B, XPR1, ACTR6, RHBDD2, DYM, GPR107, DTX4, ACVR1B, NPAS4, SPATA12, NR1I3, OR52R1,
GUSBP1, TMEM229B, TNFAIP1, TSGA13, OR4K17, TSPAN5, ZFHX3, GFI1, DERL2, EPHA1, TNK2, TTLL1, FGFR2, OR5D14, POU4F2, ABL2, OR5AC2, MTUS1, SLC33A2, PNPLA5, MIDN, SLC35B4, PPP1R9A, RIPK2, DNAH2,
FGFR3, DDX11L8, CARD19, PTAR1, ZNF83, EGFL8, WNT3, NT5DC2, URB1, GCNT2, KCNB1, OSR2, TRIM31, JAG2, MTPAP, KDM4D, KCTD19, SLC22A14, NPPB, SNAI3, SLC6A17, LIMK2, ZNF223, NPNT, DUSP1,
PVRIG, SLC25A17, MYO5B, LRFN5, TMPRSS9, CYP1B1, DCC, EPG5, MLST8, GADD45B, TGFBR2, RMP64, CSNK1G3, WNK3, LRRC41, KLF7, GJB7, SLC61A1, BEX5, COX14, OR4S2, CENPP, NBEAL1, FBXL5, FAM167A,
TNFRSF11A, AURKB, PPP1R13B, IFNB1, YPEL3, PKMYT1, NDC80, RCAN1, PNPLA8, ARL4D, DOLK, DSE, CEP72, TMEM161A, POLH, RPL7L1, UBAC2, WDFY4, MMS22L, DDR1, MYO1H, KCNAB3, ZNF140, CBX8, SLC14A2,
MIB2, BMP2KL, TRDN, DCAF4, PCGF3, SLC35B3, NPSR1, IFNA10, WNK1, PGBD4, GUCA1B, ZNF577, TLCD1, INO80E, OR2Z1, SRRD, CERS5, LAMA1, SACK1A, KRABD1, SSX4, STK16, ITGB4, HERC2P3, SLC25A40,
HRH2, GPR156, MBOAT2, HEY1, KCNN4, ZMAT1, STEAP1B, PKD1L2, RGL2, C15orf61, RNF24, FANCA, RASGEF1C, MZT2A, INTS7, RAET1G, TMEM168, ACVR1, CDR2, ZFYVE26, MMP28, NFKBIL1, CDS2, ZNF737, CCL17,
ATM, TMEM101, MRPL27, RRP12, AS3MT, PCSK4, FITM2, USP34, CHCHD6, NLGN4Y, KLHDC1, LINC03122, SLC25A35, OLIG3, MKX, P2RY4, GPAA1, PCDHB13, DNAH17, CEP164, CCNJL, ZNF550, CTR9, THRA, SV2C,
CCDC57, YRDC, TAP2, TMEM120A, CGRRF1, BBS4, AZI2, CORIN, TM9SF1, L3MBTL4, BCORP1, ALS2CL, SRD5A3, FUT9, CCNH, RNF145, ZNF436, IL15, ZNF329, ITGB3BP, ATAD3B, PIP5KL1, ALG6, SYCP2L, USP19,
RCE1, MEST, MRPL36, OR14J1, LPGAT1, PCDH20, PRSS53, HLA-DQA2, B9D2, ALG8, APOBEC3C, TLR4, CLK2, NCAPG2, INTS4, ABL1, SERTAD4, ADRA1B, GRK1, OR2AT4, OR14C36, CTC1, GTF2B, CCNQ, PCDHGA2,
IL7R, ZSCAN4, ARHGEF16, MAP3K2, DPPA3, NLRC3, DYNLT4, AP5B1, AXIN2, ABCA13, ZNF879, GPR160, NCAPD3, AZIN1, IKBKE, SNX14, ST7, GPR19, FRK, CER1, RYR3, NTSR1, GTF2H2, AKAP8L, ACSM4,
TRAF7, URB2, KCNA2, MST1R, BTBD19, ZNRF4, SHC4, PRKCQ, ITGA10, HMCN1, TNK1, LINC03042, TXNIP, KRT15, CCNB1IP1, MAGEB6, BMPR2, DYNC2H1, ZNF793, FBXL18, TBX6, MAP3K1, ZNF264, PIP5K1B, UTP20
